# procollagen-lysine 5-dioxygenase activity (GO:0008475)

Organism: Homo sapiens
Source: miEAA, GO Annotations indirect mature

microRNAs (19):
hsa-miR-136-5p, hsa-miR-124-3p, hsa-miR-149-5p, hsa-miR-663a, hsa-miR-183-5p, hsa-miR-615-3p, hsa-miR-23b-3p, hsa-miR-192-5p, hsa-miR-1260b, hsa-miR-221-3p, hsa-miR-21-5p, hsa-miR-98-5p, hsa-miR-425-5p, hsa-miR-26b-5p, hsa-miR-320b, hsa-miR-484, hsa-miR-26a-5p, hsa-let-7a-5p, hsa-miR-215-5p
